Organism: Homo sapiens
Source: Enrichr library ARCHS4 TFs Coexp
Set type: genes whose expression correlates most with the named gene across public RNA-seq samples
Resource: http://amp.pharm.mssm.edu/archs4

Genes (299):
AC008565.1, AC008686.1, AC009967.3, AC016712.1, AC073065.3, AC083899.1, AC110926.4, AC111200.2, AC156455.2, ACBD7, ACOXL, ADAMTS4, ADGRD2, AGO3, AL354828.2, ALG11, ALG14, AP006285.1, AP006285.2, AP1S3, AP4S1, APOOL, ARL17B, ASB3, ASPA,
ATP1A4, BNIP3P28, BNIP3P37, BTF3L4, C12orf60, C17orf75, C18orf32, C1orf167, C2orf81, C2orf92, C4orf36, C5AR2, C9orf85, CA5A, CARM1LP, CATIP, CATSPERB, CATSPERG, CCDC122, CCDC144A, CCDC38, CCNB3P1, CDKL5, CEACAM22P, CEP78,
CFAP418, CFAP74, CFAP92, CFAP97D1, CIBAR1P2, CMB9-22P13.1, CMC2, CNKSR3, CRPPA, CRX, CTB-134H23.3, CTC-281F24.3, CTD-2521M24.4, CTD-2547L16.3, DAAM1, DDX25, DISP2, DMAC2L, DNAJC24, DOCK8-AS1, DPYSL2, DYDC1, DZANK1, ECD, EFCAB11,
EIF4E, ERCC4, F2RL3, FAM153CP, FAM221A, FBXL20, FBXO48, FOXL2NB, FRMD4B, GABPB2, GALR1, GEMIN6, GPLD1, GPR82, GRM6, GTF2H5, GTF2IP7, GTF2IRD2, GUSBP3, GYG2P1, HCAR1, HERC2P5, HERC2P8, HMGB1P39, HSPE1P10,
HYPK, IFT22, IRGQ, IZUMO2, KCNG4, KCTD19, KIF6, KIR3DX1, KRT42P, LCTL, LHFPL5, LINC02210, LLNLF-187D8.1, LRRC36, LRRC49, LRRC57, LRRC74B, LYPD5, LYRM4, LYRM7, MARCHF6, MCF2L2, MDS2, MED15P9, METTL2B,
MGAT4C, MOGAT3, MORN3, MPLKIP, MPV17L, MRPL42, MRPS17P1, MTND4P30, NDUFA5, NME6, NPAP1, NPFFR1, NUGGC, NUP160, OLA1P3, OPHN1, OR7D2, OR7E94P, ORC4, ORC6, OTUD6A, PAAF1, PCBD2, PCDHA10, PCDHA9,
PCDHB13, PCDHGA6, PCDHGA8, PDCD6IPP2, PDE4C, PGBD4, PIAS2, PKD1L2, PNPT1, POLN, PPP5D1P, PTCD3, PTGES3L, RAD52, RILPL1, RNFT2, RO60, RP1-296G17.3, RP1-34L19.1, RP11-111M22.2, RP11-124L9.1, RP11-1348G14.1, RP11-153I24.5, RP11-15G8.1, RP11-169L17.3,
RP11-208P4.1, RP11-229P13.2, RP11-270M14.1, RP11-286N22.8, RP11-307A17.2, RP11-339B9.1, RP11-386I23.1, RP11-483G21.3, RP11-484L7.2, RP11-515E23.1, RP11-570L14.1, RP11-586D19.1, RP11-617J18.1, RP11-77H9.1, RP13-130D24.1, RP5-1000K24.2, RPP14, RPS6KA5, RSPH3, SCAI, SERF1A, SKP1, SLC25A16, SLC35E3, SLC36A2,
SLC60A2, SLC9A4, SNRNP35, SNTG1, SPATA6L, SPC25, SPIRE2, SRGAP1, SSBP2, SSTR2, SUZ12P1, TCEANC2, TCTN2, THAP6, TLCD2, TMEM105, TMEM116, TMEM192, TMEM213, TMEM266, TMEM68, TMPRSS11BNL, TPTE2P2, TRAPPC2, TRAV6,
TRIM72, TRIM73, TRMT10B, TSLIG3C, TSPAN10, TVP23C, UQCRHL, USHBP1, WDR17, WDR83, WNT9B, WSB1, XKR4, XKR9, XPNPEP3, YIPF4, YWHAQP5, ZBTB25, ZBTB8A, ZBTB8B, ZC3H12D, ZC3H8, ZDHHC15, ZKSCAN3, ZNF169,
ZNF234, ZNF26, ZNF268, ZNF273, ZNF320, ZNF333, ZNF347, ZNF382, ZNF383, ZNF397, ZNF43, ZNF431, ZNF442, ZNF445, ZNF492, ZNF506, ZNF527, ZNF556, ZNF562, ZNF568, ZNF570, ZNF583, ZNF600, ZNF620, ZNF626,
ZNF665, ZNF674, ZNF681, ZNF70, ZNF713, ZNF714, ZNF716, ZNF726, ZNF738, ZNF766, ZNF774, ZNF788P, ZNF791, ZNF793, ZNF8, ZNF814, ZNF829, ZNF835, ZNF844, ZNF850, ZNF891, ZNF969P, ZNF99, ZNHIT3

Gene set: ZNF566 human tf ARCHS4 coexpression
